Disease: Ichthyosis Bullosa of Siemens
Species: Homo sapiens
Database: DisGeNET, all sources
UMLS: C0432306
Class: Congenital Abnormality

Score 0.3 or more (1):
- KRT2 (keratin 2)

Score below 0.1, mostly text-mined (36):
BDNF HP IL10 KRT1 SLC6A4 TNF TRPV1 TNFSF15 AHSG CFL1 COMT CRH EPHB2 FABP4 GJA1 HTR1B HTR2A IL1B LCT MOS MYLK NGF NPY RET S100A8
S100A9 S100A10 SST TESK1 TRPA1 CLDN2 ACAD8 NEUROG3 MYLK2 MYLK3 MIR342
